RP11-710F7.2
Homo sapiens, miEAA, NPInter mature

microRNAs (3):
hsa-miR-21-3p, hsa-miR-590-3p, hsa-miR-9-5p
